Organism: Homo sapiens
Source: Enrichr library GTEx Tissues V8 2023
Set type: genes expressed above or below average in a tissue or tissue sample
Resource: https://gtexportal.org/home/

Up-regulated or higher (100):
ABI3, ACKR5, BANK1, BATF2, BTN3A1, BTN3A3, C1QA, C1QB, C1QC, CABP4, CARD9, CASP10, CCL14, CCL24, CCM2L, CD160, CD163L1, CD180, CD19, CD1D, CD5L, CD72, CD79B, CD8A, CERKL,
CNR2, CPLX3, CR2, CSF1R, CXCL13, CXCL6, CXCR5, DNASE1L3, DOCK8, EMID1, EXOC3L1, FAM43A, FAM9C, FCRL1, FCRL2, FCRL3, FCRL5, FES, FGD2, FHOD1, FLI1, GAB3, GDF3, GDPD2, GDPD5,
GPR142, GRAP, GSDMD, HLA-DOB, HYAL1, HYAL2, ITGAD, KAZALD1, KAZN, KIR3DL3, LILRA4, LILRB5, LRTM1, MPEG1, MS4A7, MZB1, NKX2-3, NLRC3, NLRC5, NOS3, NOX5, NPY1R, NR5A1, NTN4, OR2AJ1,
OR5AK2, OR9G4, P2RX5, P2RY6, P3H2, PARP15, PDE2A, PDLIM2, PITPNM3, PRR5L, PSTPIP2, RENBP, SCN11A, SEMA3D, SIGLEC12, SLC9A5, SPIC, STAB1, STAB2, TLX1, TMC8, TMEM26, TRAPPC3L, TTC24, VCAM1

Gene list: Spleen Female 20-29
